# coumarin

Organism: Homo sapiens
Source: DSigDB
Evidence: text mining of abstracts

Genes named with it (39):
- SLC7A1 (solute carrier family 7 member 1): PMID 21630391, 23391166, 21867456, 21503619, 21946110, 21959529
- BCL2 (BCL2 apoptosis regulator): PMID 23060547, 23340967, 22458555, 23391166, 24236568, 24291097
- POLD4 (DNA polymerase delta 4, accessory subunit): PMID 23548945, 21453755, 22890309, 20839800, 22800929, 23791612
- TP53 (tumor protein p53): PMID 22304236, 24236568, 21139584, 23059821, 24692054, 21454974
- PRSS53 (serine protease 53): PMID 24942396, 23806093, 21827742, 21469766, 20205664, 20462345
- MPO (myeloperoxidase): PMID 23683299, 23548945, 23829074, 22835655, 22703521, 21503619
- TAOK1 (TAO kinase 1): PMID 23091559, 22503731, 22681393, 23791612, 24747094
- MAOB (monoamine oxidase B): PMID 21872365, 22420569, 23517722, 23231397, 23231397, 24635520
- CDT1 (chromatin licensing and DNA replication factor 1): PMID 21031633, 24252806, 24252806, 20628935, 21488686, 21657833
- MMP9 (matrix metallopeptidase 9): PMID 21316348, 21316348, 22503731, 24604087, 24604087, 22681393
- F3 (coagulation factor III, tissue factor): PMID 20139907, 20087913, 21986465, 20673685, 23930012, 22160026
- CALCR (calcitonin receptor): PMID 21075165, 20188080, 22130072, 24552186, 20600569
- LDHA (lactate dehydrogenase A): PMID 21428713, 24887242, 21867456, 20510317, 21656273
- AURKB (aurora kinase B): PMID 22443586, 24966536, 23082912, 23082912, 20812684, 21732699
- INS (insulin): PMID 21929834, 20015842, 21630391, 23597175, 22741802
- IL6 (interleukin 6): PMID 23727776, 19845767, 23321685, 22890309, 20839800, 20188080
- OPTN (optineurin): PMID 21549112, 21528912, 22681393, 22130072, 23292074, 24354545
- F9 (coagulation factor IX): PMID 22812619, 19486195, 23499166, 22439898, 21538731, 23180880
- GPX1 (glutathione peroxidase 1): PMID 21630391, 21867456, 21503619, 21946110, 21959529, 24928516
- PTK2B (protein tyrosine kinase 2 beta): PMID 23220709, 20886413, 20886413, 24747094, 23485680
- ATP8A2 (ATPase phospholipid transporting 8A2): PMID 22965665, 23999042, 23082912, 20812684, 24291097, 24887242
- AATF (apoptosis antagonizing transcription factor): PMID 20677317, 23988412, 23140986, 23852709, 23878606, 23199476
- CASP3 (caspase 3): PMID 20836976, 22458555, 23206866, 23391166, 24291097, 24393601
- CYP2C8 (cytochrome P450 family 2 subfamily C member 8): PMID 21058395, 23343733, 24250937, 24942396, 23806093, 21827742
- DECR1 (2,4-dienoyl-CoA reductase 1): PMID 21232530, 24764302, 24349608, 21964418, 20459798, 22350520
- MAPK3 (mitogen-activated protein kinase 3): PMID 21453755, 21453755, 21425034, 21078410, 20839800, 22800929
- CYP2B6 (cytochrome P450 family 2 subfamily B member 6): PMID 23475667, 23475676, 22443586, 20885377, 20885377, 22382327
- CYCS (cytochrome c, somatic): PMID 22279752, 20390763, 23091559, 24291097, 20510317, 22130072
- CYGB (cytoglobin): PMID 23475667, 23475676, 22443586, 21469766, 20929430, 20159881
- TNF (tumor necrosis factor): PMID 20188080, 22681393, 22662241, 22637723, 23292074, 23337745
- IRF6 (interferon regulatory factor 6): PMID 22890309, 20839800, 20459798, 23126191, 22637723
- HLP (hyperkeratosis lenticularis perstans): PMID 22776641, 20735727, 23434495, 21964418, 22741468, 21273732
- MAOA (monoamine oxidase A): PMID 23231397, 24635520, 23064123, 24560738, 24012182, 23589499
- ACHE (acetylcholinesterase (Yt blood group)): PMID 24591157, 20677317, 24325852, 23988412, 23330848, 22257528
- ROS1 (ROS proto-oncogene 1, receptor tyrosine kinase): PMID 23299434, 23730364, 24291097, 20839800, 22703521, 21530605
- SLC52A2 (solute carrier family 52 member 2): PMID 22779756, 20542429, 20657442, 23047230, 23311976, 19735647
- PPIG (peptidylprolyl isomerase G): PMID 24157370, 23555703, 22706231, 23444776, 23112005
- MINDY3 (MINDY lysine 48 deubiquitinase 3): PMID 22377674, 22892213, 23777898, 21067924, 22787577, 22787577
- BBS9 (Bardet-Biedl syndrome 9): PMID 22792615, 24151063, 24696544, 23188706, 23384552, 21374810
